Cell type: B cell, Kidney, Mucinous tubular and spindle cell carcinoma
Species: Homo sapiens
Database: CellMarker 2.0
Cell Ontology: CL:0000236
Papers: Proteomic profiling identifies novel diagnostic biomarkers and molecular subtypes for mucinous tubular and spindle cell carcinoma of the kidney. The Journal of pathology 2022 (PMID 35043389)
Tissue: Kidney
Condition: Mucinous tubular and spindle cell carcinoma

Marker genes (1):
- MS4A1 (membrane spanning 4-domains A1): reported as CD20; experiment (PMID 35043389)
